DNA topoisomerase III-beta-TDRD3 complex
Bos taurus, Gene Ontology annotations

A protein complex that has DNA topoisomerase type I and RNA topoisomerase activities.

Identifier: GO:0140225
Synonyms: Top3-beta-TDRD3 complex
Parent terms: is a protein-containing complex
Aspect: cellular component
Evidence codes: IBA biological aspect of ancestor

Genes annotated directly (1):
- TDRD3 (tudor domain containing 3): part of, IBA
